mitochondrial respiratory chain complex III (GO:0005750)
Caenorhabditis elegans, WormEnrichr library GO Cellular Component AutoRIF

Set type: genes linked to the term through PubMed papers that mention both

Genes (41):
acn-1 acs-2 age-1 atfs-1 ced-13 ced-9 ceh-18 ceh-23 clk-1 cox-4 cox-5A crh-1 cyc-1 CYTB daf-16 daf-2 fzo-1 gpd-3 hsf-1 icl-1 isp-1 jun-1 mev-1 mif-3 mppa-1
mppb-1 nhr-27 nhr-49 nuo-6 pdr-1 rict-1 rrf-1 sir-2.1 skn-1 sod-5 ucr-1 ucr-11 ucr-2.1 ucr-2.2 ucr-2.3 wah-1
